Organism: Aspergillus nidulans FGSC A4
Source: Gene Ontology annotations
Aspect: molecular function
Evidence codes: IBA biological aspect of ancestor; IEA electronic annotation

Genes annotated directly (3):
- ANIA_01888: enables, IEA
- ANIA_02334: enables, IEA
- ANIA_02875: enables, IBA; IEA

GO term: fructose-bisphosphate aldolase activity
Catalysis of the reaction: beta-D-fructose 1,6-bisphosphate = D-glyceraldehyde 3-phosphate + dihydroxyacetone phosphate.
Identifier: GO:0004332
Parent terms: is a aldehyde-lyase activity
